# RBM15-AS1

Organism: Homo sapiens
Source: Enrichr library lncHUB lncRNA Co-Expression
Set type: genes whose expression correlates most with the named gene across public RNA-seq samples
Resource: https://amp.pharm.mssm.edu/lnchub/

Genes (100):
- ALG14 (ALG14 UDP-N-acetylglucosaminyltransferase subunit)
- ANAPC11 (anaphase promoting complex subunit 11)
- APOC2 (apolipoprotein C2)
- APOC4-APOC2 (APOC4-APOC2 readthrough (NMD candidate))
- ATOX1 (antioxidant 1 copper chaperone)
- BCL2L12 (BCL2 like 12)
- BOLA2 (bolA family member 2)
- BOLA2-SMG1P6 (BOLA2-SMG1P6 readthrough)
- BOLA2B (bolA family member 2B)
- BOLA3 (bolA family member 3)
- C1orf53 (chromosome 1 open reading frame 53)
- C4BPB (complement component 4 binding protein beta)
- CCDC167 (coiled-coil domain containing 167)
- CDC25C (cell division cycle 25C)
- CDC26 (cell division cycle 26)
- CENPM (centromere protein M)
- CENPX (centromere protein X)
- CKS2 (CDC28 protein kinase regulatory subunit 2)
- CLPP (caseinolytic mitochondrial matrix peptidase proteolytic subunit)
- COA6 (cytochrome c oxidase assembly factor 6)
- DDT (D-dopachrome tautomerase)
- DDTL (D-dopachrome tautomerase like)
- DECR2 (2,4-dienoyl-CoA reductase 2)
- DPM3 (dolichyl-phosphate mannosyltransferase subunit 3, regulatory)
- DTYMK (deoxythymidylate kinase)
- EBP (EBP cholestenol delta-isomerase)
- EBPL (EBP like)
- ETFB (electron transfer flavoprotein subunit beta)
- ETV2 (ETS variant transcription factor 2)
- EXOSC5 (exosome component 5)
- FAM174C (family with sequence similarity 174 member C)
- FH (fumarate hydratase)
- FUOM (fucose mutarotase)
- GALK1 (galactokinase 1)
- GCHFR (GTP cyclohydrolase I feedback regulator)
- GEMIN7 (gem nuclear organelle associated protein 7)
- GJB1 (gap junction protein beta 1)
- GLRX2 (glutaredoxin 2)
- GOLT1A (golgi transport 1A)
- GRK6 (G protein-coupled receptor kinase 6)
- HSD17B10 (hydroxysteroid 17-beta dehydrogenase 10)
- HSPE1 (heat shock protein family E (Hsp10) member 1)
- ISOC2 (isochorismatase domain containing 2)
- LAMTOR2 (late endosomal/lysosomal adaptor, MAPK and MTOR activator 2)
- LSMEM2 (leucine rich single-pass membrane protein 2)
- MAIP1 (matrix AAA peptidase interacting protein 1)
- MCRIP2 (MAPK regulated corepressor interacting protein 2)
- MCTS1 (MCTS1 re-initiation and release factor)
- MED18 (mediator complex subunit 18)
- MPST (mercaptopyruvate sulfurtransferase)
- MRPL12 (mitochondrial ribosomal protein L12)
- MRPL16 (mitochondrial ribosomal protein L16)
- MRPL22 (mitochondrial ribosomal protein L22)
- MRPL24 (mitochondrial ribosomal protein L24)
- MRPL37 (mitochondrial ribosomal protein L37)
- MRPL55 (mitochondrial ribosomal protein L55)
- MRPL58 (mitochondrial ribosomal protein L58)
- MRPS15 (mitochondrial ribosomal protein S15)
- MRPS34 (mitochondrial ribosomal protein S34)
- MTX1 (metaxin 1)
- MXD3 (MAX dimerization protein 3)
- NAA10 (N-alpha-acetyltransferase 10, NatA catalytic subunit)
- NDUFA2 (NADH:ubiquinone oxidoreductase subunit A2)
- NOP16 (NOP16 nucleolar protein)
- NPB (neuropeptide B)
- NTHL1 (nth like DNA glycosylase 1)
- OXSM (3-oxoacyl-ACP synthase, mitochondrial)
- PAM16 (presequence translocase associated motor 16)
- PCYT2 (phosphate cytidylyltransferase 2, ethanolamine)
- PDSS1 (decaprenyl diphosphate synthase subunit 1)
- POC1A (POC1 centriolar protein A)
- POLR1H (RNA polymerase I subunit H)
- PRAP1 (proline rich acidic protein 1)
- PRELID1 (PRELI domain containing 1)
- PSMA5 (proteasome 20S subunit alpha 5)
- PUS1 (pseudouridine synthase 1)
- PXMP2 (peroxisomal membrane protein 2)
- RABEPK (Rab9 effector protein with kelch motifs)
- RNF113A (ring finger protein 113A)
- RPA3 (replication protein A3)
- RPL26L1 (ribosomal protein L26 like 1)
- SAC3D1 (SAC3 domain containing 1)
- SCLY (selenocysteine lyase)
- SDHB (succinate dehydrogenase complex iron sulfur subunit B)
- SLA2 (Src like adaptor 2)
- SLC25A10 (solute carrier family 25 member 10)
- SNRPC (small nuclear ribonucleoprotein polypeptide C)
- SUV39H1 (SUV39H1 histone lysine methyltransferase)
- TACO1 (translational activator of cytochrome c oxidase I)
- TIMM10 (translocase of inner mitochondrial membrane 10)
- TIMM8A (translocase of inner mitochondrial membrane 8A)
- TIMM8B (translocase of inner mitochondrial membrane 8 homolog B)
- TMCO6 (transmembrane and coiled-coil domains 6)
- TMEM177 (transmembrane protein 177)
- TRIAP1 (TP53 regulated inhibitor of apoptosis 1)
- TST (thiosulfate sulfurtransferase)
- UBE2F-SCLY (UBE2F-SCLY readthrough (NMD candidate))
- UQCRQ (ubiquinol-cytochrome c reductase complex III subunit VII)
- UXT (ubiquitously expressed prefoldin like chaperone)
- ZNF511-PRAP1 (ZNF511-PRAP1 readthrough)
